spotted fever
Homo sapiens, Harmonizome dataset DISEASES Text-mining Gene-Disease Association Evidence Scores

A primary bacterial infectious disease that results_in infection, located_in endothelial cell of artery or located_in endothelial cell of vein, has_material_basis_in Rickettsia, which is transmitted_by ticks and mites. The infection has_symptom fever, has_symptom headache, has_symptom fatigue, has_symptom muscle aches, and has_symptom maculopapular or petechial rash. A distinctive eschar (blackened or crusted skin) may develop at the site of a tick bite. (Human Disease Ontology, DOID_11104)

Set type: disease
Association: gene-disease associations from automated text-mining of biomedical literature
Measurement: association by text-mining

Genes (116):
- AFF2 (ALF transcription elongation factor 2)
- CS (citrate synthase)
- PPP1R14A (protein phosphatase 1 regulatory inhibitor subunit 14A)
- SOCS1 (suppressor of cytokine signaling 1)
- IRS4 (insulin receptor substrate 4)
- USP18 (ubiquitin specific peptidase 18)
- MTCP1 (mature T cell proliferation 1)
- IRF9 (interferon regulatory factor 9)
- HSPD1 (heat shock protein family D (Hsp60) member 1)
- ISG15 (ISG15 ubiquitin like modifier)
- KLKB1 (kallikrein B1)
- THADA (THADA armadillo repeat containing)
- RAPGEF3 (Rap guanine nucleotide exchange factor 3)
- CCL2 (C-C motif chemokine ligand 2)
- GBP1 (guanylate binding protein 1)
- NFKBIA (NFKB inhibitor alpha)
- USP9X (ubiquitin specific peptidase 9 X-linked)
- THBD (thrombomodulin)
- F3 (coagulation factor III, tissue factor)
- G6PD (glucose-6-phosphate dehydrogenase)
- SPTBN2 (spectrin beta, non-erythrocytic 2)
- CRP (C-reactive protein)
- TNF (tumor necrosis factor)
- OAS1 (2'-5'-oligoadenylate synthetase 1)
- VWF (von Willebrand factor)
- IL2RA (interleukin 2 receptor subunit alpha)
- AVP (arginine vasopressin)
- SELE (selectin E)
- ADRA2A (adrenoceptor alpha 2A)
- IL1A (interleukin 1 alpha)
- IRX2-DT (IRX2 divergent transcript)
- NFKBIB (NFKB inhibitor beta)
- SCAI (suppressor of cancer cell invasion)
- RNGTT (RNA guanylyltransferase and 5'-phosphatase)
- CLDN11 (claudin 11)
- ISG20 (interferon stimulated exonuclease gene 20)
- YAP1 (Yes1 associated transcriptional regulator)
- ALPG (alkaline phosphatase, germ cell)
- ALPP (alkaline phosphatase, placental)
- ALPL (alkaline phosphatase, biomineralization associated)
- F12 (coagulation factor XII)
- IL10 (interleukin 10)
- STAB2 (stabilin 2)
- CXCL10 (C-X-C motif chemokine ligand 10)
- IFNG (interferon gamma)
- CAV2 (caveolin 2)
- HMOX1 (heme oxygenase 1)
- ICAM1 (intercellular adhesion molecule 1)
- CXCL9 (C-X-C motif chemokine ligand 9)
- IFT122 (intraflagellar transport 122)
- SERPINA5 (serpin family A member 5)
- CD4 (CD4 molecule)
- BRD1 (bromodomain containing 1)
- PLG (plasminogen)
- SERPINC1 (serpin family C member 1)
- CXCR3 (C-X-C motif chemokine receptor 3)
- CTTN (cortactin)
- CARS1 (cysteinyl-tRNA synthetase 1)
- RAC3 (Rac family small GTPase 3)
- IRF7 (interferon regulatory factor 7)
- RAC1 (Rac family small GTPase 1)
- PFN4 (profilin family member 4)
- TLR4 (toll like receptor 4)
- LPO (lactoperoxidase)
- RAC2 (Rac family small GTPase 2)
- IKBKB (inhibitor of nuclear factor kappa B kinase subunit beta)
- SERPINA4 (serpin family A member 4)
- VCAM1 (vascular cell adhesion molecule 1)
- VASP (vasodilator stimulated phosphoprotein)
- FH (fumarate hydratase)
- CXCL2 (C-X-C motif chemokine ligand 2)
- IVD (isovaleryl-CoA dehydrogenase)
- PLAT (plasminogen activator, tissue type)
- CCNE1 (cyclin E1)
- STAT1 (signal transducer and activator of transcription 1)
- ATR (ATR checkpoint kinase)
- PFN1 (profilin 1)
- CX3CL1 (C-X3-C motif chemokine ligand 1)
- PFN2 (profilin 2)
- TES (testin LIM domain protein)
- F2 (coagulation factor II, thrombin)
- LRSAM1 (leucine rich repeat and sterile alpha motif containing 1)
- F7 (coagulation factor VII)
- PIK3C2A (phosphatidylinositol-4-phosphate 3-kinase catalytic subunit type 2 alpha)
- XRCC6 (X-ray repair cross complementing 6)
- CCL13 (C-C motif chemokine ligand 13)
- GOT1 (glutamic-oxaloacetic transaminase 1)
- GOT2 (glutamic-oxaloacetic transaminase 2)
- CCL3 (C-C motif chemokine ligand 3)
- TLR2 (toll like receptor 2)
- PXN (paxillin)
- CD40LG (CD40 ligand)
- VCL (vinculin)
- CBL (Cbl proto-oncogene)
- TSPO (translocator protein)
- GGT1 (gamma-glutamyltransferase 1)
- MMP12 (matrix metallopeptidase 12)
- DIABLO (diablo IAP-binding mitochondrial protein)
- IRF1 (interferon regulatory factor 1)
- PAH (phenylalanine hydroxylase)
- EZR (ezrin)
- IDO1 (indoleamine 2,3-dioxygenase 1)
- RELA (RELA proto-oncogene, NF-kB subunit)
- KNG1 (kininogen 1)
- MX1 (MX dynamin like GTPase 1)
- REL (REL proto-oncogene, NF-kB subunit)
- LYZ (lysozyme)
- CXCL8 (C-X-C motif chemokine ligand 8)
- SERPINA1 (serpin family A member 1)
- CD68 (CD68 molecule)
- TPM1 (tropomyosin 1)
- CDC42 (cell division cycle 42)
- SELL (selectin L)
- DNAH8 (dynein axonemal heavy chain 8)
- RARA (retinoic acid receptor alpha)
- F8 (coagulation factor VIII)
